Pyruvate metabolism and Citric Acid (TCA) cycle
Homo sapiens, Harmonizome dataset Reactome Pathways

Link: http://www.reactome.org/PathwayBrowser/#/R-HSA-71406
Set type: pathway
Association: protein-pathway associations from curated pathways
Measurement: association by literature curation

Genes (43):
- ADHFE1 (alcohol dehydrogenase iron containing 1)
- SUCLG2 (succinate-CoA ligase GDP-forming subunit beta)
- PDHA1 (pyruvate dehydrogenase E1 subunit alpha 1)
- OGDH (oxoglutarate dehydrogenase)
- FH (fumarate hydratase)
- PDHB (pyruvate dehydrogenase E1 subunit beta)
- MPC2 (mitochondrial pyruvate carrier 2)
- BSG (basigin (Ok blood group))
- RXRA (retinoid X receptor alpha)
- PDHX (pyruvate dehydrogenase complex component X)
- SUCLG1 (succinate-CoA ligase GDP/ADP-forming subunit alpha)
- PDK3 (pyruvate dehydrogenase kinase 3)
- SUCLA2 (succinate-CoA ligase ADP-forming subunit beta)
- SDHA (succinate dehydrogenase complex flavoprotein subunit A)
- IDH2 (isocitrate dehydrogenase (NADP(+)) 2)
- IDH3B (isocitrate dehydrogenase (NAD(+)) 3 non-catalytic subunit beta)
- SDHB (succinate dehydrogenase complex iron sulfur subunit B)
- MPC1 (mitochondrial pyruvate carrier 1)
- ACO2 (aconitase 2)
- L2HGDH (L-2-hydroxyglutarate dehydrogenase)
- PDK4 (pyruvate dehydrogenase kinase 4)
- PDP1 (pyruvate dehydrogenase phosphatase catalytic subunit 1)
- D2HGDH (D-2-hydroxyglutarate dehydrogenase)
- IDH3G (isocitrate dehydrogenase (NAD(+)) 3 non-catalytic subunit gamma)
- SDHD (succinate dehydrogenase complex subunit D)
- PDPR (pyruvate dehydrogenase phosphatase regulatory subunit)
- SDHC (succinate dehydrogenase complex subunit C)
- SLC16A8 (solute carrier family 16 member 8)
- SLC16A1 (solute carrier family 16 member 1)
- PPARD (peroxisome proliferator activated receptor delta)
- PDP2 (pyruvate dehydrogenase phosphatase catalytic subunit 2)
- NNT (nicotinamide nucleotide transhydrogenase)
- LDHA (lactate dehydrogenase A)
- PDK2 (pyruvate dehydrogenase kinase 2)
- CS (citrate synthase)
- DLD (dihydrolipoamide dehydrogenase)
- IDH3A (isocitrate dehydrogenase (NAD(+)) 3 catalytic subunit alpha)
- DLAT (dihydrolipoamide S-acetyltransferase)
- DLST (dihydrolipoamide S-succinyltransferase)
- SLC16A3 (solute carrier family 16 member 3)
- LDHB (lactate dehydrogenase B)
- MDH2 (malate dehydrogenase 2)
- PDK1 (pyruvate dehydrogenase kinase 1)
